Organism: Homo sapiens
Source: Enrichr library Rummagene transcription factors
Set type: gene sets mined from supplementary tables of open-access papers
Resource: https://rummagene.com/

Genes (17):
- CD33 (CD33 molecule)
- ETFB (electron transfer flavoprotein subunit beta)
- JOSD2 (Josephin domain containing 2)
- KLK1 (kallikrein 1)
- KLK10 (kallikrein related peptidase 10)
- KLK14 (kallikrein related peptidase 14)
- KLK15 (kallikrein related peptidase 15)
- KLK8 (kallikrein related peptidase 8)
- LIM2 (lens intrinsic membrane protein 2)
- MYADM (myeloid associated differentiation marker)
- MYBPC2 (myosin binding protein C2)
- NLRP12 (NLR family pyrin domain containing 12)
- SIGLEC1 (sialic acid binding Ig like lectin 1)
- SIGLEC24P (sialic acid binding Ig like lectin 24, pseudogene)
- SIGLEC6 (sialic acid binding Ig like lectin 6)
- SIGLECL1 (SIGLEC family like 1)
- ZNF880 (zinc finger protein 880)

Gene list: PMC2742312-1479-7364-3-3-221-S3.PDF-385-SPIB SPIB
Study: PMC2742312
